Organism: Mus musculus
Source: TFLink, small-scale evidence

Targets (9):
- Fam3b (FAM3 metabolism regulating signaling molecule B): inferred by curator [TRRUST]; PMID 29087512, 18708173
- Gcg (glucagon): inferred by curator [TRRUST]; PMID 11825903, 29087512
- Ins2 (insulin II): inferred by curator [ORegAnno, PAZAR, TRRUST]; PMID 7568086, 26578589, 10426567, 20886630, 18971253, 29087512 and 1 more
- Neurog3 (neurogenin 3): inferred by curator [TRRUST]; PMID 29087512, 19487809
- Nr5a2 (nuclear receptor subfamily 5, group A, member 2): inferred by curator [TRRUST]; PMID 12972592, 29087512
- Pax4 (paired box 4): inferred by curator [TRRUST]; PMID 11825903, 29087512
- Slc2a2 (solute carrier family 2 (facilitated glucose transporter), member 2): inferred by curator [TRRUST]; PMID 29087512, 19651901
- St18 (suppression of tumorigenicity 18): inferred by curator [TRRUST]; PMID 23236509, 29087512
- Tshz1 (teashirt zinc finger family member 1): chromatin immunoprecipitation assay, inferred by curator [GTRD, TRRUST]; PMID 25918232, 29087512, 27924024

Transcription factor: Pdx1 (pancreatic and duodenal homeobox 1)
